Organism: Homo sapiens
Source: Harmonizome dataset GeneRIF Biological Term Annotations
Set type: biological term
Association: gene-biological term associations from literature-supported statements describing functions of genes
Measurement: association by literature curation

Genes (13):
CAPZA1, CD2, CD2AP, CHRNE, DOK7, DPAGT1, F5, GPSM2, LRP4, PTCRA, RASA1, SH3KBP1, TERF2

Set: cms
